Organism: Homo sapiens
Source: miEAA, NPInter precursor

microRNAs (2):
hsa-mir-320a, hsa-mir-29c

microRNA set: TSPAN31
